Organism: Saccharomyces cerevisiae S288C
Source: Gene Ontology annotations
Aspect: molecular function
Evidence codes: EXP inferred from experiment; IBA biological aspect of ancestor; IDA direct assay; IEA electronic annotation; IMP mutant phenotype; ISS sequence or structural similarity

Genes annotated directly (10):
- CHL1: enables, IEA; ISS
- DNA2: enables, IDA PMID:20929864; EXP PMID:7644470; EXP PMID:9756935; IEA
- HCS1: enables, IDA PMID:8257676; IDA (occurs in nuclear replisome) PMID:8257676; IDA PMID:9341218; IDA (occurs in DNA helicase A complex) PMID:9341218; 2 more
- NAM7: enables, IDA PMID:7489520; IEA
- PIF1: enables, EXP PMID:1849081; EXP PMID:23446274; EXP PMID:23596008; EXP PMID:23657261; 2 more
- RAD3: enables, IMP PMID:16973432; EXP PMID:25775526; IDA PMID:2827162; IEA
- RRM3: enables, EXP PMID:12050116; IEA; IBA
- RVB1: enables, IDA PMID:18234224; IEA
- RVB2: enables, IDA PMID:18234224; IEA
- SEN1: enables, IDA PMID:26198638; IEA

GO term: 5'-3' DNA helicase activity
Unwinding a DNA helix in the 5' to 3' direction, driven by ATP hydrolysis.
Identifier: GO:0043139
Synonyms: 5' to 3' DNA helicase activity; ATP-dependent 5' to 3' DNA helicase activity; ATP-dependent 5'-3' DNA helicase activity
Parent terms: is a DNA helicase activity
